Organism: Homo sapiens
Source: Harmonizome dataset GO Biological Process Annotations 2025
Set type: biological process
Association: gene-biological process associations from curated gene annotations
Measurement: association by literature curation

Genes (88):
ADGRB1 AGXT2 AKT1 AMELX APOE APP ARPP19 ASL ASS1 BMP4 CD36 CLEC7A CLU CREB1 CREB3L1 CREBL2 CYBA DAND5 DDAH1 DDAH2 DDB1 EDN1 EGR1 ESR1 F2R
FASN FOXO1 GPRIN1 HBB HDAC2 HIF1A HSD17B13 HSP90AA1 HSP90AB1 IFNG IL1B INS INSR KLF2 KLF4 LARP6 MIA3 MLST8 MLXIPL MTOR MTPN NFATC3 NNMT NR1H3 OPRM1
P2RX4 PAOX PARK7 PCK1 PIK3CB PLCG2 PPARA PPARGC1A PPTC7 PRDX5 PRKAG1 PRKAG2 PRKAG3 PRKD2 PTGS2 PTPN2 RAB27A RGCC RPTOR RUNX1 SCX SERPINF2 SIRT1 SIRT4 SIRT7
SLC5A3 SMAD3 SORBS1 SUCO TGFB1 TGFB3 TLR4 TLR6 TNF TTF2 VIM WNT4 ZBTB20

Gene list: positive regulation of biosynthetic process
Any process that activates or increases the frequency, rate or extent of the chemical reactions and pathways resulting in the formation of substances. (Gene Ontology, GO_0009891)
Link: http://amigo.geneontology.org/amigo/term/GO:0009891
